ZNF285 (zinc finger protein 285)
Homo sapiens, ChEA3 tissue library, pancreas

Content: genes co-expressed with the factor in samples of this tissue

Co-expressed genes (300):
SHLD2P2 FUCA1P1 RP11-347H15.2 ZNF92P2 MTND5P21 ZNF723 CMB9-14B22.1 SDHCP4 TPT1P11 LYPD4 ERHP1 UBE2NL AC004938.5 NPM1P14 SHCBP1L RP3-341D10.1 CRB1 UBTFL9 AC090453.1 MYADML AC073055.2 ZNF72BP UBTFL11 DASS-23B5.1 RP11-104C4.6
OR2H2 NDUFB4P2 TUBB4BP7 ZNF284 RP11-420K14.1 MTND2P40 HNRNPA1P28 RPL22P18 CTAGE12P DDX6P2 RP11-608O8.2 AC073264.10 WIF1 CTD-3233P19.8 RP11-531F16.3 ZNF849P MTND1P14 DNAJB5P1 RPS3AP5 RP11-43P5.1 RP4-791C19.1 GCM1 ZNF66 ZNF733P CTD-2538A21.1
ABC7-42418200C9.1 NAP1L1P2 AKAP17BP RP5-928E24.4 AC004386.4 HMGN1P14 RPS3AP46 FGF8 RHOXF2B MARK2P8 ST13P3 BCDIN3D RP11-93O17.2 AC010733.5 EFR3B RPS2P45 PPIL6 CTD-2062F14.2 EMX2 RP11-113I24.1 SLC25A48 CCNL2P1 RP11-163G10.2 GRM3 GPR85
RPL7P36 MYOG MTHFD2P1 CELF5 FAM76A AC091493.1 AC025263.3 OR8B5P GTF2IRD2P1 TBR1 GBP1P1 AC008686.1 CDY7P CYCSP35 RP3-455H14.1 PPM1N VN1R8P RPL7AP69 CD3G SPMIP2 SLC35G3 OR7E148P RP11-159K7.1 AK6P2 HTATSF1P1
SEC63P2 RP5-964H19.2 RP11-534I8.1 GNAQP1 RP11-329N22.2 RP11-638L3.4 RP11-480O10.2 PPP1R12BP1 RP11-266E8.2 UBE2HP1 LMO3 PSMC1P3 BRD7P1 ADRB1 RP6-159A1.2 PRAMEF17 RP11-350G24.2 RP11-307L3.2 RPS5P7 CTD-2299E8.1 CDKL1 ZNF519P3 RP11-472B18.1 RP11-382J24.2 KRTAP5-4
OR7E55P FARSBP1 MTATP8P2 RP11-1217F2.22 RP11-628J14.1 SCUBE1 LARP1BP1 SDAD1P2 ZNF736P11Y RPGRIP1 RP11-613H2.2 RP13-383K5.4 HNRNPA1P23 RP11-703I16.3 CDC42SE1 EIF2S2P5 TSPY5P RP11-66N5.2 RPL23AP19 NIFKP4 RP11-548N1.1 MSX1 RP11-503N18.5 KLLN TMEM239
OR7E35P OTUD4P1 VEZF1P1 MTND4P13 RP4-775C13.1 TPT1P12 RP11-309P22.1 RP11-359H18.2 SYCP3 CCNDBP1 RPS20P35 FAM110D RP11-364M6.1 IMPDH1P6 RP11-354K4.1 RNASEH2B ZNF680P1 OR7E21P RP4-673D20.6 IFNL3P1 RPL6P21 BNIP3P8 RP11-532L16.1 ALG14 RP5-994D16.11
MTND5P29 DCUN1D3 ZNF736P1Y CIBAR1P1 ERBB4 SULT1A1 USP44 RP1-292B18.1 RP11-342F17.2 PDGFA RP11-494M8.1 ENO4 TTC39C HNRNPA1P47 RP11-883G10.1 RHD GDPGP1 SVIL2P TSPYL1 MARVELD2 PPP1R2B EYA1 DLX6 HMGB3P5 PGBD4
SALL3 MS4A10 ARIH1 AICDA RP11-473P24.2 NT5C3AP1 KB-1980E6.2 ZNF688 RPS6P21 AC017078.1 INTS6 RP11-451G4.2 NPM1P11 CT55 RP11-39C10.1 CDR1 GSTA9P MIR9-1HG YWHAQP7 TUBBP2 OPRK1 SERBP1P1 SRGAP2B PCNX2 RP6-22P16.1
KXD1 CACNG2 CNR2 BAG4 IL5RA RP11-383G6.4 PGK1P2 RP11-114M5.1 TEX56P SLC13A1 RP11-21G15.1 CD47 WNT3 RP11-561N12.2 RP11-362F19.2 MYO3B NDUFAF4P2 RP11-345I18.4 GAN USF1 CNDP1 CFAP53 RP11-694O4.1 KLHL34 FGF18
RP11-792A8.3 CTD-2561J22.2 EEF1A1P31 HMGB3P14 YWHAZP3 ZNF98 PMS2P5 SERAC1 RPL7AP10 HS3ST3B1 OFD1P17 HSP90AB3P RAD51AP1P1 RP11-474L11.5 BROX RP1-34L19.1 RPL7P10 RP11-466F5.9 SPATA6 AC011043.2 AC011841.1 PSG2 SLC60A2P1 STAR CSF2RA
MTRNR2L4 RPL4P1 MS4A2 RP11-256K7.1 AC078899.3 SCRG1 GPLD1 TNIP3 AC013470.6 RP11-112N23.1 PRSS3P1 RP11-349N19.2 PDIK1L RP11-129B9.1 KIAA1210 RPL7AP31 KIAA0825 PPIAL4G AC083899.1 ATP8A2P2 SDC3 ADNP RP11-123C21.2 RP11-462L8.2 CSRP3
